Factor: E2F8 (E2F transcription factor 8) (part 7 of 8)
Species: Homo sapiens
Database: GTRD 20.06
Method: at least one ChIP-seq meta-cluster of the factor in the promoter, -1000 to +100 bp from the transcription start site

Bound genes, continued:
AC091153.4, ZER1, DPY19L4, PRR23C, GABARAPL3, RNU6-1068P, IP6K1, SMG7, ASIC1, EBAG9, ENSG00000280215, CNIH3-AS2, HDGFL2, LINC01602, FFAR3, AC034102.3, C1QL1, MS4A4E, LOC100421201, UFL1, MUC12, NDUFA10, UNKL, RAB7B, TMEM50B,
PDE4D-AS1, ENSG00000259687, SOS2, MTOR, BTG1, GALNT3, RDH13, AL365295.1, RPL41, OAS2, LRRC46, DAB2, ENSG00000280183, SAMTOR, CTR9, JAGN1, ENSG00000259066, ARHGEF40, ENSG00000277465, ENSG00000227540, MFF-DT, AL031733.2, C1orf162, GLIS2-AS1, ENSG00000163602,
MIR1976, OR7E14P, NPSR1-AS1, ENSG00000231188, ENSG00000279576, EFEMP1, AL645608.1, SF3B1, AC211476.2, ENSG00000273252, ACOT8, ENSG00000279579, HIGD1A, AC011481.1, IMP4, ENSG00000279212, KCTD15, LINC01446, COPG2, AC018685.2, SETBP1, WFDC2, ZNF747, FAM229B, MAGEL2,
TXNIP, TSR1, LINC00426, SLC16A14, POLR1A, TSLIG3B, AC120498.10, LINC01826, LINC02762, LINC01502, HACD3, MIR649, ENSG00000233405, KIAA2013P1, CENPL, AC002456.1, PREB, ANO8, RNF216, ZNF90, DGLUCY, MAP3K9-DT, GLS, MIR31HG, AL121901.1,
LOC124904769, TRIM7, MTHFD2P7, WDR70, MRAS, RILPL2, MAST2, AC020765.2, AC092675.2, MIR5700, RBPMS2, ENSG00000235924, PHC3, TLR7, ABCA4, ETF1, CEP55, MIR4482, ENSG00000223782, LYN, PSPC1P2, ENSG00000204121, AIDA, LINC02236, ENSG00000272269,
TAGLN3, LIX1L-AS1, ENSG00000223768, MIR769, BHLHE40-AS1, DLX4, AC133552.5, MGAT3, NOP16, IL40, CDCA7, NXPE3, LINC02909, PRELID1, IRX5, PNO1, TRA2A, AL359710.1, LOC124905951, LMTK1, CDHR2, NOS1, RAD51-AS1, TTC14-DT, NDUFB10,
TAGAP, RABL6, NF2, ARFGAP1, TFAP2E, AC093677.2, FAM81A, TXNDC9, INTS14, LINC01910, ADAM29, CDH26, ENSG00000275589, COL23A1, AP003419.2, ITGB1, GLIPR1L1, AL606491.1, ENSG00000234336, CNKSR1, MIR210, KRTAP10-2, STAM2, PSMD11, SLC25A46,
MFN2, SOX7-AS1, FHL3, BOLA3-DT, RSPH6A, RNU6-960P, MINK1, CD109, CCDC71, LIMD2, ENSG00000224856, SLC40A1, MPRIP, ENSG00000229715, MRPL46, SPTY2D1, PIGP, RPP21, AGMO, RBFADN, GPBP1L1, ZBTB7A, CBFA2T3, PWWP3A, LRRC56,
SPRY2, ENSG00000258785, NIPAL2, SLC16A13, LOC124903372, DPY19L2P4, CDK5, H4C11, RPS3AP18, RNU6-112P, MT-ND4, ENSG00000225885, ENSG00000224235, MTO1, NEMP1, VEZT, ENSG00000258691, PMS2, MPZL1, CNTFR, ENSG00000238178, ENSG00000280354, ATP13A4, NFKB1, AL049780.2,
AL135905.1, ECPAS, P4HTM, LAMP3, DUOX1, LINC01931, OR5H4P, LIPT2, LINC02608, TMC2, TLE4, EEF1AKMT3, NPDC1, CBR4, AL360157.1, NPHP3-AS1, ENSG00000273249, C16orf95, TFEB, MED11, AL023881.1, FBXW11, ITGAE, DHH-AS1, MCL1,
EPHB4, CAST, MRTO4, UGT8, SSNA1, HSDL1, HMG20B, RORA, SFXN4, PRKCI, SNX18, ARPC4, HSH2D, STX6, ZNF675, CLSTN1, FAHD1, ABRACL, VMA21, RPL9P14, TMIE, GPR132, KCNJ2-AS1, H4C2, TGFB3,
PENK-AS1, AC090844.2, OFD1, ENSG00000257252, GLTP, AC110285.6, COX5B, NUP43, AC099343.2, ENSG00000226427, EFCAB13, MKKS, SHMT2, NETO2, MGST3, ILK, COMMD2, RNU4-86P, PTPRN2, HPDL, UQCRC2, ENSG00000279117, SLAIN2, AL023803.3, RN7SL69P,
INHBC, MUCL1, ARPC1B, ZNF138, GLMN, SAXO2, ADORA2A-AS1, SBK1, ZNF439, ZNF354B, HCG15, COX8A, ENSG00000273812, TMEM138, JPH2, FPGT-TNNI3K, ENSG00000258595, ASPSCR1, TRAPPC11, JHY, CTNNA3, EXOC6, RAB11FIP4, AC122710.1, VPS51,
RPL32P27, ALG5, LINC02914, H2AC6, AC019103.1, SLC25A11, TANGO6, ENSG00000237753, OTOP2, PCLAF, ENSG00000224157, NREP-AS1, MSL3, OPA1, SIPA1L2, ZNF668, NUDT17, AC114489.1, FUBP1, RSU1, TAC1, ENSG00000279161, SPA17, MAP4K3, CHAD,
DROSHA, ENSG00000273677, UNC93B6, LCK, KIAA1191P2, SGSM1, TM9SF3, AC090559.2, INTS6L-AS1, ENSG00000275945, C1orf21, CWC25, ZNF784, EXOG, ITGB1-DT, PLEKHA5, ENSG00000273537, PADI3, PLEKHA8P1, NCBP2AS2, PIH1D1, RPLP0P10, BRK1, Z83851.2, RAC1,
TOMM20, YWHAZ, STARD9, SPINK4, B4GALT1, POLR1H, AC009163.7, SOX13, EVX1, NENF, BAZ2B-AS1, ENSG00000260908, CFLAR-AS1, AK5, MYCL, AC110285.2, ENSG00000237249, ENSG00000257643, ENSG00000261208, CD151, PRSS23, VAC14, OR52B4, FKBP15, C3orf85,
ZNF774, ERMP1, LINC00658, ABCF2, SIN3A, TEPSIN, MRPL22, SCUBE2, CAPNS1, RAET1K, ENSG00000271365, ERICH6B, SDSL, MAN2B1, HNF4A-AS1, DDX24, ENSG00000243766, ROCK1, SAT1-DT, MPC2, LINC01779, AP4E1, CDC40, PWWP2A, ENSG00000280717,
ENSG00000243479, AC108488.1, DGCR2, MS4A6E, ENSG00000150526, PROM1, PEPD, BAG6, ZNF613, PNPLA4, AL139807.1, RNF186, ENSG00000235790, COX7A2, ENSG00000271086, BHMT2, ATP6AP2, RAB39A, LATS1, ARHGAP9, BAG1, RPF1, RNU6-9, BMPR1B, LTO1,
LRIF1, INTS11, SPR, NDUFB5, ENSG00000277602, LINC03009, FAM227B, PAPPA, HNRNPR, HAUS8, ENSG00000257052, KIFBP, WNT16, GSTP1, PLPP7, ROSSALIND, TMEM94, MIEN1, LOC101928525, HDAC5, RNFT1, LOC105374971, SPIN4, YDJC, AC004828.1,
AC011462.2, STX16-NPEPL1, LINC01014, H3C10, INPP4A, RAMP2, TRIM59-IFT80, TRMT6, NET1, MIR6070, HSD17B1-AS1, CAMKK2, AL136131.2, AL354707.1, MIR6881, AC105177.1, ESRP1, A1CF, PKD2, LINC03106, ZNF446, CD80, ENSG00000279539, RIPOR3, GLCE,
CDR2-DT, ROR2, AL021578.1, DHPS, CYP1B1, TXNDC17, RAB5C, SCO1, MIR1284, RNASE6, KDELR2, C14orf93, ERRFI1, MTCO3P12, HADHB, LAMTOR5, SHKBP1, SACK1A, AC132872.1, SDF4, ANKRA2, FAT1, ENSG00000272933, DMXL2, MIR6089,
TRABD2B, APBB2, ZNF234, ARMC6, ENSG00000188185, FAU, LINC02643, ENSG00000260341, DBNL, NUDT18, BX539320.1, LHFPL6, PSMC4, R3HDM2-DT, FAM168A, SOD1, MPHOSPH6, CCDC63, ENSG00000256861, CLMN, CCRL2, RNF126, ZNF677, LRRC24, RN7SL390P,
FLT1, PITPNA, GFI1, NOD2, TMEM132B, ENSG00000280607, SLK, MRPL20, SLC9A5, TMEM191B, ENSG00000230021, ENSG00000271888, FGF9, PLA2G2C, LYPD3, BCL2L11, ASPHD1, MMP24OS, OR2T12, AC025442.1, CSE1L-DT, CALHM2, SACK1B, LOC105372480, TLE3,
ABCF1, FARS2, AL138885.2, ENSG00000247735, SAMSN1, SCRT2, ZNF813, VWA7, IDUA, H2BC11, GANAB, RN7SL525P, ZNF225-AS1, DSG2, ZNF286B, AC108752.1, ENSG00000266718, ADM2, DNAJB3, ENSG00000227262, USP12, FANCL, AF107885.2, TTLL1, EIF1AY,
ENSG00000257155, ENSG00000237557, HHIPL2, EIF3G, CAND1, GUSBP5, KCNK13, ENSG00000240429, AP001062.2, TREX2, SOX9, TMEM203, IRF5, MIR3154, FMN1, PRP4K, ASS1, CALHM3, MTUS1, POLN, SNORA71D, CCDC71L, ENSG00000236380, ACBD4, EAPP,
ENSG00000229609, AC005759.1, MIR4692, RNF225, CX3CR1, CAVIN3, ENSG00000269921, ENSG00000246095, E2F7, CDC25B, NTPCR, TRIM46, Z99774.1, ZC3H12C, ENSG00000256913, MTX3, PRDM6, MOV10, LMO7-AS1, YIF1B, AL031848.2, SPNS1, SLC9A7P1, CHGA, MAFA,
HSPA14, ZNF470-DT, KLHDC2, AL121672.1, PPP1R14B, ZNF709, RLF, JMJD7-PLA2G4B, MALAT1, SMARCAD1, TSGA10, PICART1, SPAG4, ENSG00000224565, ENSG00000224447, APOBEC3G, BCRP8, UBA6-DT, PRSS51, OTUB2, TRBVA, RWDD2A, RN7SL141P, PLCG1, ENSG00000260404,
TRAPPC5, EFHB, AC144521.1, PTGR1, FSBP, AC025162.1, PCGF2, RER1, AC093503.2, RNU6-586P, SMAD9, DPH6, ENSG00000249352, LOC105374796, NOXO1, ENSG00000184414, CLUHP3, TMEM130, AL449266.1, MIR4257, ENSG00000238058, AGTPBP1, ENSG00000253364, SNORA50C, ENSG00000279048,
ENSG00000244159, AC008945.1, WHAMM, TRAK1, MIR130AHG, PCOLCE2, AARSD1, RNU4-41P, ENSG00000241572, SEPTIN9-DT, AC068205.2, RSF1, ENSG00000273015, LINC00240, AC005901.1, CES4A, GDAP1, AC083862.2, TSPAN9-IT1, AUH, ENSG00000278963, PPP3CA-DT, C6orf52, LILRA4, NFXL1,
SPART, RPL12P49, AP2B1, PURB, TMEM186, HCP5, HIF1AN, LINC01352, DNAJB5, SRPX2, ENSG00000230828, UNC5B, APOC1, MARF1, MBP, SLC34A2, DRC11L, ENSG00000220377, RGL1, NAE1, AC112219.2, PDIA3, CBLL1-AS1, RN7SKP114, ANK2,
AXDND1, ENSG00000212127, PSEN2, AP001432.1, RNU1-134P, AC005696.1, SRPK2, AL392172.1, TIMM21, DOLPP1, GNA14-AS1, C16orf96, CCDC83, ENSG00000235159, ENSG00000261761, ENSG00000251279, ZNF513, CENPF, U2AF1L4, NOPCHAP1, LINC00485, PCOLCE, ENSG00000279267, LINC02955, COQ8B,
FAM90A1, NTM, OPN3, TRIM34, CEP44, KPNA1, ABHD16A, AC009093.2, ENSG00000282975, MIR4674, PHACTR2-AS1, KCTD12, SSTR2, ERAL1, LOC100420532, RN7SL727P, AC005779.2, TARBP1, ZBTB22, ADPGK, TAP2, SCAANT1, SLIT2, ENSG00000267587, DNAJC14,
ADRA2B, AL031848.1, SLC61A1, ABCA5, JMJD4, ERBIN, ATG101, RPRD1A, ENSG00000278404, PKD1L3, TMPRSS11D, STAT1, LOC105370047, FBXL19, AC068888.2, ENSG00000277986, GALNT17, HDDC3, ENSG00000248949, RN7SKP92, ENSG00000255508, FRRS1, SPDYC, DCAF1, RPL7AP15,
LINC00939, AP001267.4, ENSG00000251301, HRK, LINC01837, ZBTB16, KHNYN, CBR3-AS1, ENSG00000252569, TTL, LRRC47, GNS, KCNK1, PNISR, SIX3-AS1, ENSG00000272894, GOLGA1, RIPK2, ELL, ZNF629, ARMC2, GSTA4, ENSG00000279813, AC136475.7, HNRNPA3,
FAM30A, ZBTB44, PTPRN, SMU1, PSCA, RN7SL817P, ZSCAN29, SAMD3, ING5, LOC100420647, ENSG00000261304, RN7SL615P, ENSG00000230955, TTC31, ZFP41, SNX21, ENSG00000280269, CLDN14-AS1, SYCE1L, FBXL20, PDX1, RGCC, ARHGEF17-AS1, MS4A18, AC092687.2,
PFKL, RIPOR3-AS1, POLR2B, C12orf56, HNF4A, TRIT1, Z97653.1, TTLL3, ENSG00000271559, ZNF501, TRAJ55, TDH, TRGV7, TSPAN31, USP5, GLE1, NAPG, ENSG00000232756, CXXC5-AS1, RESF1, CDRT15P3, ZC3H7B, ENSG00000237631, RECQL, LINC03146,
PPM1B, AL078605.1, ENSG00000274864, ERICH6, HGS, UQCC4, ACKR2, FABP5P3, ENSG00000267144, ARHGEF39, SLC22A20P, SGO2, MAD1L1, CHD2, MT-CYB, RBM11, PPP1R2, MUL1, EMILIN1, MLX, HOTAIR, LINC01864, ACSS1, FZD2, ENSG00000233974,
TPM2, ANOS1, WDR26, HTR2A, LMX1B, RTN4RL2, ENTPD1, MRPS18C, OGDH, LOC105373352, PRPF18, SERTAD2, DUSP26, TMEM39A, ENSG00000120341, KLHDC4, ADIRF, ANAPC15, TLE2, RASL10B, AC007292.2, AHI1, MMP10, NSMCE2, DAGLB,
SERTAD3, ENSG00000272556, SEC23A-AS1, ENSG00000178836, ENSG00000255663, CCDC28B, ENSG00000279369, MIR6080, ALG1L9P, AL353771.1, AP001107.5, AC005786.2, AC103724.3, Z94721.1, TMEM185B, C1QC, CDK5R2, AC114808.2, UBAP1, CYP4V2, AC008738.1, ENSG00000281311, AOAH, SERINC4, SMC1B,
CDH22, HYCC2, RPS18, ENSG00000254554, ENSG00000250264, LINC02662, LYVE1, RUBCN, CCDC77, ENSG00000250770, PODXL2, TENT5C, RAD51AP1, ENSG00000259054, TRIM21, ACTR5, RNA5SP208, CAT, R3HCC1L, GPX6, FOXH1, ZFP28, AC009126.1, SACK1E, ENSG00000282933,
SPINT1, ENSG00000248745, TRGV1, ENSG00000274775, SNHG28, SPAST, ENSG00000267315, ZSCAN26, LOC105370921, PCF11, AC126177.2, PHTF2, NRBF2, AC079171.1, FAM171A2, LOC124901449, SVBP, HLA-H, HERC3, KRTAP10-9, DMP1-AS1, AC027644.3, ENSG00000235214, LOC124904411, AP003785.1,
AL672277.1, MIR3165, AMOT, AC003102.1, ENSG00000275437, PSMG2, SNHG5, AP001496.1, APBA2, ENSG00000267582, TMEM43, GSTK1, SYMPK, POGLUT2, AC092118.2, CYTIP, LINC02392, GHRLOS, VGF, RBMX, SCCPDH, MSL3P1, VWA5A, ENSG00000279747, ENSG00000248925,
ZDHHC3, ZNF418, A1BG, ENSG00000240804, TERF2, AC123595.1, DAB2IP, AHCY, INPP5F, BCL2L10, IQSEC1, SMIM10L1, ZFP28-DT, PDGFRA, OTULIN-DT, PEMT, KCNMA1, UCP2, AC105137.2, AL137009.1, WDR24, BOD1, VPS25, AURKC, ENSG00000182109,
SLC25A24, MINDY2-DT, COPZ1, MIR200CHG, CMYA5, ENSG00000273433, PROC, HMCN1, RBPJL, IRGQ, ENSG00000280138, ENSG00000227969, UNC45B, ENSG00000278454, TRIM59, THBS4-AS1, NR2F6, CHM, PHLDA3, TNFSF13, HSPB7, CENPP, MATN2, ANTXR1, QRSL1,
DDB1, SLC37A3, RNU6-925P, IKBKB-DT, SUV39H2, NDE1, RNVU1-2, BAIAP2, SAMD15, SEPTIN7, UBE2J1, PDE3A, GRAP2, ENSG00000246877, CORIN, ZBTB12, RPS21-DT, ENSG00000249740, ZRANB2, CR559946.1, SMIM35, MAP2K5, ZFAND3-DT, CTXN1, TRIAP1,
ENSG00000279363, AC001226.1, LINC01607, TRPV4, MED25, STAM-DT, LHX1-DT, RPS20P29, TAT-AS1, NABP2, AC092468.1, LOC100130612, ABTB1, AC016773.1, APCDD1L-DT, TZMP1, SLC67A1, MBOAT2, RREB1, ACVR1B, GNA15, IGHD, BUD13, ADCY2, TMEM125,
PDCD2P1, MARCOL, EEF1A1P23, RFC1, PPP1R8, LOC105375814, RAPGEF1, NR1H3, NDUFS4, CLASRP, AMN, ENSG00000278104, KLHL17, RNU6-371P, ENSG00000279620, TMEM161B, MIR3925, BLOC1S2, LOC124901582, CSRNP2, CENPE, GFRA1, TKT, IKZF5, FAM3A,
TRGJP2, TMEM144, LY9, ENSG00000229782, ENSG00000255234, HSPE1, RNA5SP408, Z98752.4, SORL1-AS1, ENSG00000231770, FERMT1, C8orf33, ENSG00000270008, PML, ZC3H6, LINC00863, ZNF56P, ENSG00000266824, BTBD10, SNX11, S1PR3, GART, IDS, TNNI1, HOMEZ,
MSRB1, ENSG00000253390, MOK, RASGRP1, B3GALNT1, ZNF236-DT, RPS29P20, ECM1P1, LSM8, AC004908.2, DNAJC27, RN7SKP241, MIR3621, ENSG00000228962, ENSG00000250061, CSMD3, ENSG00000269303, RNU5F-7P, CCPG1, TRPC6, NFRKB, CDKN1A, AC022201.2, NAP1L1, AC063962.1,
DMTF1, NEMP2-DT, ZYG11A, ENSG00000274551, ENSG00000216753, SLC7A6OS, IFNA1, ZNF354C, FJX1, B3GAT1-DT, FNBP1L, SPOPL, ENSG00000277460, MTARC2, RNF113A, KLHL6, SCARF2, ENSG00000232599, LINC00846, ENSG00000249189, SPINDOC, PCGF3, CRB3, RPL29, LONRF1,
ENSG00000200488, ENSG00000251548, ENSG00000256148, HRC, LOC124900307, MTMR7, RMC1, WWC3, PIERCE2, IGFBP4, GABARAPL1, ENSG00000220256, TBILA, MIR1289-2, DOCK6, POLD4, ZNF232, ITK, ENSG00000267265, PIGQ, ARL2, ENSG00000236928, NT5C2, CCND3, WDR86-AS1,
RPL17P25, RPS2P46, CCDC183-AS1, GHITM, UNC5C, SEPTIN12, ZNF652-AS1, TUT4, AC087439.1, SCRN2, LINC01728, LRRC8C-DT, FOXO1, ENSG00000257839, SNCAIP-AS3, ENSG00000277867, ENSG00000216775, FGD4, BLOC1S6, TGFB2, ANPEP, SFN, EZR, TXNL1, ANKRD12,
RN7SL388P, NDC80, PRIM1, ENSG00000267583, CNEP1R1, CDCA3, ENSG00000271949, ATG9A, HAUS7, EXT2, PIM1, STXBP4, HSPA1A, LENG8, MALT1-AS1, CRACD, SET, PTEN, RNU6-223P, AC015917.2, CNBD2, TEX52, TRNP1, AC068831.6, ACTN4,
ZSCAN16, RNU6-163P, CHKA, ENSG00000269514, EPHX3, TMEM143, MFSD8, ENSG00000257355, MARS2, RNU6-611P, RBX1, KRT223P, MAF1, TCP11L1, PRKAR2B, HOXB8, ARHGAP31-AS1, LOC100288172, BOC, OTUD3, TRAM1L1, RPL7L1, TMEM109-DT, MIR320A, THNSL1,
RARS1, LINC02482, ING4, UTS2, KBTBD11-OT1, NCS1, ENSG00000245330, EFNA4, CPEB3, ANKS1A, CCN3, MMP19, LINC02901, VCPKMT, ROBO1, MIR8071-2, ENSG00000233483, ZEB1-AS1, MIR544B, GNL2, ABHD3, AL118558.3, SEMA3G, SDCBP, AC023302.1,
LSM14B, M1AP, LOC105370969, ENSG00000218537, ENSG00000223669, AC114271.1, MYO1F, TARS2, AP000808.1, DLL4, AC005224.1, DNAJC13, CHCHD1, LTF, ENSG00000273297, LGI4, TSPOAP1, KIAA1549, ENSG00000253720, ENSG00000206145, FIBP, MAFB, LOC100421257, DNAJB4, ENSG00000258740,
AL357054.3, SYCE2, NACA, SYT8, ENTR1, NLGN4X, RPS17, DAXX, ENSG00000272801, CENPQ, MSTO1, USP38-DT, ANAPC5, POLR3D, RAB3IP-DT, UBE2K, UPF3A, MIR3142HG, B3GALT4, AC087623.2, GNG4, SLC35B1, ENSG00000246982, FMNL3, PSMA4,
FOXN4, AP000757.2, YPEL4, ERMARD, AP1G1, XDH, HSD17B10, ENSG00000278868, CCNB1, YWHAH-AS1, ZNF554, IL17RC, TRIM6, TNNT3, ENSG00000268400, COCH, RNA5SP442, METTL5, ZNF252P-AS1, SDC1, MTERF4, TAF2, APP, MGAM2, DAZL,
ENSG00000229186, SPATA13, ENSG00000142539, ROMO1, PSMC1P5, BMP4, RNY4, AC126763.1, PRKAB2, ENSG00000267764, LAMTOR2, FOXJ1, REV3L, TLCD4-RWDD3, CBX1, MATK, OSBP2, ENSG00000280671, SPIB, CCDC51, TMPO, AC120498.8, FAIM2, ENSG00000242951, ENSG00000234311,
RNU6-939P, AL592146.1, CCNDBP1, PRKCA, B4GALT6, TEFM, WDR43, HAX1, MT-TY, CHRNA9, NUDT12, ENSG00000280571, MOCOS, ELP4, PEX14, PRORSD1P, SLC24A1, LOC102723971, AL121892.1, FAM120B, LOC102723701, AL022157.1, DNAJB9, PPP1R26-AS1, KRTDAP,
LINC00954, LATS2, ATP6V1G1, AACS, CCDC186, TCF24, ENSG00000224458, AC015813.4, LINC01686, EPS8L1, ENSG00000144455, CLOCK, NEURL3, CDC25C, RPL18A, ENSG00000234680, WWP1-AS1, CTRB2, ENSG00000234496, MIR3941, KCNAB2, HROB, RN7SL692P, TTC6, AGXT,
RNU6-1322P, COX17, ADAMTS2, GPSM3, KCNQ2, MAN1A1, HCG27, MLLT3, IRF2BPL, ENSG00000250929, ENTPD7, PRANCR, POLR3K, GNRHR2P1, KRT8, ILDR2, KANSL1, ARL8A, AL357314.1, RIDA, MAN1B1-DT, SELENOO, LINC01287, PMS2P4, GPI,
NIPSNAP2, NRF1, ALS2, SCYL1, ZNF14, ERBB4, ABCB4, PGLS, LINC03040, AC010205.1, ENSG00000254275, ENSG00000280277, ZNF821, ENSG00000234636, ENSG00000240063, ADAMTS1, CLDN10, ENC1, AL354811.1, RASSF8, RBM10, DMRTA1, KIAA0586, MSX1, FERMT2,
ERGIC1, ELOVL5, ENSG00000260173, LOC124904890, IGFL2-AS1, ENSG00000249599, PDK4, ENSG00000227036, EN2-DT, ENSG00000151067, TTF1, PTAR1, PHETA1, EMID1, HBG1, ENSG00000253618, ENSG00000271443, AC011518.1, MIR4425, MIR4422, P2RX6, ENSG00000203497, ENSG00000279886, RTN4R, SAAL1,
ATP5MC2, PREPL, LANCL2, AGFG2, ENSG00000280353, ARCN1, PRELID2, CAPN3, LOC100419928, HAUS1, GPR156, FUNDC1, MAFG, AL139099.1, FXN, ENSG00000257545, ENSG00000226745, PPWD1, FARP2, DNAH9, ACOX1, POLDIP2, MTHFD2, DELE1, ENSG00000237637,
AC133550.2, MPEG1, SEMA3C, MYADM, ENSG00000214999, CSNK1G1, CCDC80, LILRA1, SNORD11, ARHGAP8, NAA20, HNRNPL, TMEM223, PPOX, FTLP10, LINC03015, ENSG00000267653, TMCC1-DT, HSD17B11, HDDC2, AC027307.3, SATB2, RELT, C11orf24, PXDC1,
NOS2P4, PAGE5, ENSG00000215237, TMEM126A, AC004584.1, ENSG00000198788, XYLT2, AMBRA1, AC018529.1, AC005342.2, THBS4, ZSCAN23, SNF8, ORC4, ENSG00000279396, EPS15, MTFP1, RPL35, AD000671.3, SEC11A, AC009570.1, ENSG00000225446, MRI1, ENSG00000249669, POPDC2,
ENSG00000235910, AL354919.2, AC087500.2, HCG18, SF3B4, EIF4E, MED28, ZNF543, ELAC1, ENSG00000255299, ENSG00000265888, GORASP2, ENSG00000202093, KIFAP3, RPL19P14, WT1-AS, ARPP21, PRMT9, SLC9A3-OT1, PRDX5, ZSCAN10, NRP1, NT5C1A, AL033381.1, IL7R,
DOK6, WIZ, WASF5P, AC003101.2, RPL36AP35, ECE2, GAS8-AS1, ANAPC2, PSMG4, INKA2, LOC100421142, AC126696.1, HOXC10, SCML1, AL358613.2, NUDT6, HIST2H2AA4, ADRM1, OR11H5P, CHCHD7, GTF2B, PRKAR2A-AS1, MAPK13, RPS15AP11, TSSK3,
HK1, PKDCC, NSMCE1, DTD1, PHOSPHO1, XKR9, TNFAIP8, ENSG00000272822, RALGDS, AC012213.4, BAMBI, THSD4, IL15RA, ENSG00000227080, CLDN5, TRAF6, AFMID, USP54, LINC02723, PIP4K2B, CLIC3, TSPAN32, CCDC137, HEG1, DFFB,
LOC101929269, DARS1-AS1, ZBTB48, SIRT1, ENSG00000274647, ENSG00000237054, GAS7, ENSG00000237612, MBL1P, CLCA1, MBD2, NIM1K, ENSG00000274293, PTPRH, PAXBP1, NFYA, ENSG00000242073, ARHGAP11A, AC007686.3, CABP1-DT, ENSG00000259709, LINC00173, SLC38A1, GGT5, AL512288.1,
E2F1, AKR1E2, TYSND1, LRRC27, CAV2-DT, DPYSL3, ZNF341-AS1, LOC107985792, FHIT, TUBG1, GPN1, LOC645967, LAP3, AC008735.1, HSPA5-DT, XYLT1, SMPD4BP, SNHG17, TMEM268, ENSG00000256825, NIFKP5, SLC12A9, TPP1, CADM4, STRADA,
ENSG00000196295, AL022341.2, NRIP1, OTX1, ENSG00000236972, ZNF334, AGR2, ENSG00000245958, GSDMD, TRAC, ZNF800, BBS2, ADAMTS3, AC007601.2, PLEKHG3, ENSG00000275038, ENSG00000233975, TEX261, USF1, RNA5S17, PARP2, MCOLN3, CPD, ENSG00000259700, EIF1B,
ENSG00000280247, AL109659.2, ENSG00000236216, SYN3, ENSG00000272762, RN7SKP98, SLC35B2, TRAPPC9, ENSG00000277553, PRDM8, ENSG00000261459, ENSG00000233098, POT1, APP-DT, GFOD2, ARHGAP21, EPB41L4B, WDR31, IQCC, ENSG00000279093, TEX14, MTERF3, ALG8, USF2, CCR5,
FKBPL, CRYZL1, LINC01012, PCNX1, AL136221.1, PTCH2, NR0B2, ZNF681, KPNA2P1, PSMD7-DT, RPL7P44, MTCH1, RPL21P63, ENSG00000250692, ZBTB47, GPRIN1, LRRC73, MISP, BCAT1, ENSG00000249590, ZNF529, AC021818.1, ENSG00000230621, SENP1, ENSG00000261759,
ENSG00000279326, WBP11, MRPL44, KDM7A-DT, ENSG00000275359, AC068580.1, NLRP12, SERPINB10, ENSG00000257126, EHBP1, HSD17B14, ENSG00000254732, SLC12A2, AL136131.3, ALOX15, ENSG00000241026, CCT7, COXFA4, SERPINH1, MST1R, PRKCD, TMEM54, ZNF699, ZNF324, EFCC1,
FLCN, NOCT, FBXL17, PCDHA12, AC010280.1, LOC105371083, PCAT19, TPSG1, SEPTIN7P13, ENSG00000270839, SLC35E2B, IPO7, RNA5SP492, DCK, TMPRSS12, YTHDF2, MACROH2A1, MIR133A1HG, ENSG00000223725, RN7SL578P, KHK, ZNF488, SSR2, PTP4A1P3, KIF21A,
AP000721.2, ZNF706, HOPX, VPS18, ENSG00000261635, CCDC60, SERAC1, LYSMD2, SNAI3, SLC12A6, SNHG4, TMSB10, SMARCC1, LINC00958, AC008897.2, VCF2, AC010327.5, LHX4, CDC6, NOAZFP, ENSG00000265451, ENSG00000255188, ENSG00000271335, MCRS1, LRRC3,
RPS3AP3, MCC, AL160290.1, SNORD10, ABCA11P, FBXL6, HPS5, TCTN3, LOC440180, SGMS1, BMERB1, HK3, KLHL42, CCM2L, POP5, LINC02356, INSIG2, LINC02174, SEC62, LINC02433, RCBTB1, KLHL5, SMYD3, AC006305.2, LAMTOR4,
TUSC1, UNK, ERLIN2, LOC124902108, MOGAT3, SPCS3, LOC101929408, ENSG00000231856, ENSG00000279811, FDXACB1, BNC2-AS1, TLN1, WASF3, TMEM107, NR1I2, SNORA16A, STEAP3, TMEM156, ENSG00000217041, NOL4L, PLA2G6, LYRM9, ADAM6, AL356017.1, FAR2-AS1,
TMX4, DNER, ENSG00000270607, ENSG00000277599, PRR29, DAG1, LHX6, RPS2, ENSG00000258205, CA8, ARG2, RN7SKP127, ENSG00000248587, RNF207, GEMIN2, ENSG00000165121, LYRM1, TRGV8, ENSG00000260209, CDT1, PXN-AS1, RN7SKP209, PALM, WWTR1, IGHD5-12,
GBP4, ENSG00000258168, NEIL1, ADM5, ZFY, PUS7L, LINC00562, CTSF, SEMA7A, AC006116.6, SPECC1, ENSG00000249673, MICALL2, AC105275.1, LGALS9, ENSG00000263017, SELENOP, PNP, ALDH6A1, SLC25A51, FAM53A, CLASP2, B2M, AXIN2, TRPV6,
NAA10, LINC01121, LOC124900270, DHCR24, LINC00685, EDAR, KBTBD6, PPBPP1, FTO, MOXD1, FZD6, RNF125, C19orf47, RNA5SP33, ASTL, LOC100130548, IGHG2, HJURP, ENSG00000254105, RPL18, ATP6V1E2, LAMA1, CARD8, COPS3, ENSG00000257823,
EIF4B, AC005519.1, FKBP14, SIRPB2, KRT79, EDN1, ENSG00000230154, H4C13, PSENEN, ZNF791, PHRF1, ZNF726, AC015853.2, TLN2, CACNA2D2, TANGO2, BCRP2, LUZP2, EFNA1, LEMD3, CPAMD8, P4HB, SIRT4, TRAV13-1, ENSG00000282742,
TTYH1, NUMA1-AS1, CSGALNACT2-DT, S100A13, TADA1, LRRC75B, ZNF10, ENSG00000255144, TRAPPC2, ACO2, RPS23P10, RNU6-519P, LOC101927839, ENO1, LRIG3-DT, ENSG00000250362, CDKN2AIP, AC004053.1, P2RY2, ENSG00000228265, VSX1, DNAJC21, USP40, AC000123.1, TEN1-CDK3,
RN7SL698P, RPRD1B, ENSG00000259347, REXO4, ENSG00000197912, CPNE3, CDON, KCNK3, AC099508.1, ENSG00000223653, NIBAN2, GUSBP11, SPATC1L, AC012321.1, WDR38, SVOP, SNORA74C-2, TWSG1-DT, AC140725.1, TNFRSF10A, NEK8, ADGB-DT, AGBL3, SEC13, SEC61A1,
SYK, ENSG00000278752, ZNF696, S100A12, ENSG00000279254, SVIL-AS1, CASKIN2, RABGAP1, AP001107.3, CARM1, CDV3, KIF5C, GPR62, CXCL12, LOC105379327, SMIM14, ENSG00000283233, ENSG00000270024, ENSG00000274167, TBX10, TBL1XR1, AP001437.1, NSDHL, AC012358.3, NLRP2,
ENSG00000258538, ENSG00000230612, CBLB, WDR87, E4F1, EXOC8, ENSG00000225259, ENSG00000130703, ID1, CACNB4, S100A5, STK31, SPAG16, TMEM63B, ZFHX3, SLC31A2, CYB5R5, ETV1, TSPAN14, AC018638.7, AP003119.1, ENSG00000213999, CREB5, COG8, ESCO1,
PRRC2B, TXLNB, PCBP1, ENSG00000274923, WNT10B, RPL17P37, LINC02963, TUSC3, LINC00921, ADGRD1, RPL13P5, PMS2P3, KHDRBS3, ANKDD1A, ZNF551, ENSG00000226580, HAS3, VN1R104P, RBMS1, MIR7845, SNAI3-AS1, FLJ33534, EFNA5, AL356489.1, ENSG00000214189,
ENSG00000230415, RTN4RL1, DET1, EDRF1, NRN1, PGGT1B, CYCSP23, ENSG00000111671, ENSG00000227541, LINC02323, RNY3P2, AC093152.1, ENSG00000272259, CNOT12, MBTD1, CREB3L3, ENSG00000228108, MIR8078, MMP25, ENO1P3, NOC2L, ENSG00000277358, PRKN, STX18-AS1, RNF126P1,
C4orf46, MLLT10, AL109945.1, LINC02171, FAM178B, NFIL3, AGO1, CTDSPL, ENSG00000283108, SOX2, CHRM3, RASAL1, LINC02593, ENSG00000253382, RGL2, ERCC6L2-AS1, LINC02043, VIT, MIR23A, RPA1, RPL7AP83, HMGB1P12, PCDHGC3, ZNF646, SNORA44,
NSA2, TTC16, IGLJ5, ENSG00000224441, BX470209.2, ENSG00000282728, ZNF146, ZNF514, ENSG00000277524, CTF1, MOB4, MIR5690, RORC, SLC25A23, ENSG00000259079, FGD2, AL161640.1, ITGB2-AS1, MED23, AC245884.1, RNPC3-DT, AL158211.3, TACR1, ENSG00000276089, AHCTF1,
SVOPL, AL359922.2, RNASEH2A, MIR3196, AC053503.5, ENSG00000283402, NUDT2, TM4SF4, SNORD105, ERF, ENSG00000225194, TRIM16L, TMEM242, RTL8C, AL021878.2, ENSG00000227706, MDH1, TCF7L2, ENSG00000266473, ENSG00000269145, MSH3, RNU6-1105P, TRIM62, ST6GAL2, ZNF101,
BACE2, BMAL1, CPTP, NELL2, ENSG00000244490, HMMR, IER2, FGF12-AS2, LOC100286997, PLEK, GPR6, LPIN2, EDC4, FBXW7-AS1, ENSG00000267191, ENSG00000258881, STEAP2-AS1, LINC00620, VMAC, SBNO2, ENSG00000262728, MYOM1, WDR17, ENSG00000277764, AC004839.2,
AC110769.2, TC2N, AC078909.1, ENSG00000213082, BCDIN3D-AS1, AC079313.2, UBR5, RPAP2, ACOX3, TRCR1, AC007036.1, ENSG00000231827, RDM1, ENSG00000271361, SMIM32, RBM45, ARHGAP1, PHYKPL, SIGLEC7, SREK1, PRDM5, SDAD1P3, COXFA4L3, RPRM, JMY,
ENSG00000248461, MAP2K1, ENSG00000271727, CACNG8, UQCRB, AC107884.2, WNT11, HIRA, EFTUD2, ENSG00000258620, ALOX12B, EBLN1, NUP93-DT, LINC02366, TRIB1, PAIP2, ANKRD28, FOLR1, DEPDC1, ZNF383, AC108002.1, TRAJ12, MIR3199-2, ENSG00000214439, SNAP29,
ATAD2B, SLC22A31, INF2, PTPRS, ENSG00000244061, NBPF15, AL049775.2, UBA5, TTK, REXO5, KLHL27, FAM86C2P, MYO15B, PAK1IP1, RNU12, ENSG00000214772, GTF3A, SNRPE, ENSG00000254941, C9orf72, LINC01108, ENSG00000145391, TMEM256, ATP6AP1, GAL3ST3,
ENSG00000260103, AL133467.2, LINC01494, USP35, POU3F3, RNF157-AS1, EID1, RANBP3-DT, VAMP8, ABCA9, CEMIP, SLC39A9, ENSG00000263146, TRAPPC1, ENSG00000279140, PPFIA4, CEND1, CATIP-AS1, MED6, PLG, ZNF749, ATG3, HMG20A, MCUR1, ZCCHC2,
ZNF587, PINLYP, CREBRF, SLC17A7, RPS8, SENP5, CALR, RNF223, ENSG00000278865, ENSG00000251675, RAP1GDS1, RPL21P126, LOC100288097, ENSG00000229331, LOC100422399, CIMIP5, RAB11FIP1, RNA5SP116, PDIA2, LOC101928295, ERI2, AC007495.1, ZNF704, ULBP2, MIR563,
ARHGEF10, PAPSS2, DEPP1, GMPR2, LINC00528, WNT10A, TBC1D2, SLC25A4, SOX6, DYNLT2B, AC104564.3, LYPLAL1, CLGN, RNU6-360P, SLC43A2, CRTAP, AL160408.2, EMILIN2, AP001972.4, VMA12, C12orf76, ATP2A1, OGFR, MAPK8IP3, AC051619.8,
ENSG00000280134, MBNL1, ARMH1, NOC3L, AC084876.1, ZNF329, SPRY1, CAPG, MRPL47, PRDM13, CNTN3, MIR141, SYNPO2, PIGO-AS1, EEF1A1P3, PYURF, AC018730.1, ANKRD34B, AC011243.1, TMPPE, TYMP, SLC30A4, ADAMDEC1, DENND11, LRRC28,
ENSG00000237361, POLD3, PNN, UPF3B, GGT7, RBM5, PCCA, MCIDAS, ENSG00000262420, ZNF560, C1orf167, DNAAF11, KPNB1, RABGAP1L, LUZP1, ENSG00000271525, CSTB, LILRB1, ENSG00000262235, REDIC1, LRRC3-DT, KLF16, ENSG00000253887, ENSG00000233825, FPGT,
RPL31, KRAS, MIR6853, LINC01149, ENSG00000225806, SNORA57, IGSF23, IQANK1, TMEM221, COPS7A, NUTM1, NECAP2, DLG1-AS1, XIAP, DCHS2, TBX5, LOC100420423, AGBL2, EEF1E1, LRBA, TVP23A, AC079174.1, LINC00970, PTPRE, CNPY2,
LTA4H, LPP-AS2, RAB34, AC018653.1, H2BC20P, SERPINB2, MIR3665, MAPK7, STARD8, ENSG00000279257, ENSG00000224727, NDUFAF2P1, CNOT7, VPS33B, MED18, SLC35A5, UBTD2, RNVU1-7, CLPX, LINC00365, NFKB2, GET4, NME4, TPCN2, ENSG00000258463,
KCNIP4, AC112187.3, MTCP1, ENSG00000260685, CDKL3, SRSF5, ENSG00000243300, CD99, FFAR2, SKI, EMC3, GATD1, GNAT2, CBARP, ABCG1, RNF139, RPS11P4, ARHGEF11, EZR-AS1, CFLAR, ENSG00000230555, DNAAF10, ENSG00000283452, SPECC1L, DIRAS3,
SDK1-AS1, KRT13, B4GALT7, WDR11, B3GNT7, PRICKLE2, LINC03235, EFR3A, EBP, SAP30L, AC005332.4, AC067930.3, LINC02559, SDHC, NAALADL2, RNA5SP324, ZSCAN22, LRRC57, MEF2A, ENSG00000248503, CNTN4, FAM86MP, CCDC196, POLI, SF3B5,
ROGDI, TEX30, PIR, MAP6, RNU7-143P, AC005523.1, AMIGO3, SETDB2, ENSG00000283430, ARHGAP4, WASF1, PITPNA-AS1, HOOK3, VAMP1, LINC02078, PRKACA, ENSG00000262681, DBNDD1, MICAL2, ENSG00000278283, ENSG00000231920, NELFA, MRPS27, LAD1, PPA1,
PHF20, ZNF148, SLC25A30, RPLP0, ATF7IP2, BSX, EVC, UMOD, CAV2, AKAIN1, MIDEAS, PPP6R2, H1-9P, TRPC4, POFUT2, LDAF1, LITATS1, FBXO41, ALDH1B1, NR1D2, C8orf76, LOC124904039, SOHLH2, C1GALT1C1, SEPHS1P6,
AL137026.1, NDUFB2, LINC01716, DCAF13, GNB5, ZSCAN25, MT2A, GPR166P, ISOC1, ENSG00000253755, TMEM121, CRYGN, ENSG00000215452, NLRC3, ARHGDIB, AL591845.1, ELAVL1, TRIM3, DEPDC1B, ENSG00000277112, RNU5F-2P, AVPR1B, AC022784.3, PIK3C2B, ETV4,
ISL1, TOB1, DUS1L, DOCK10, TUBB8P1, SETD5, KIF2A, STK25, COPB1, RNA5SP233, CLCN4, AL096799.1, RANBP1, ETV7, PLXND1, CRIP2, PYM1, MIS18A, AC087683.2, TAOK2, STX16, SCOC, TCTN2, AASS, ZNF26,
CELF1, LOC124904613, RNY1P11, CHD6, RSKR, TRIM13, KLF15, NAXD, AP1AR, TEX22, AC074050.2, U2AF1, ENSG00000227775, DCTN4, ARPC3, RAET1E, TSPAN5, SLC9A3, RAD51D, POU6F1, NCSTN, RPH3AL, CRHBP, FAM131A, TMEM248,
BAALC, CST1, FGGY, NDUFAF3, CHAC1, ENSG00000229167, AL133268.3, ENSG00000272916, TMEM121B, AC013451.2, Z99943.1, POLR3H, SEMA3E, AC079305.3, AL050344.1, PCSK2, CYP46A1, IDH1-AS1, VLDLR, ENSG00000201533, TTC23, CCDST, ENSG00000213247, RAG2, GHET1,
ENSG00000223488, DPH1, ATP6V0E2-AS1, TNNI2, HSD11B1, TMEM106C, ENSG00000225407, ENSG00000271119, AP000233.2, PAN2, SPARC, GVQW3, CELSR1, MDH2, ARF1, KDR, ENSG00000228999, WDFY3-AS2, TLR8, MEIS1, NDUFAB1, PLAAT3, LINC01470, TMEM219, NUP62,
SRC, MAPKBP1, PDCD6IP, ENSG00000243832, TPP2, C6orf136, ENSG00000276805, MIR550B2, MIR23B, ENSG00000214646, IZUMO1, ABLIM1, RN7SL685P, SLC26A4, RPS6KC1, MELTF, AC011998.3, RSPO1, GNL3, TSPYL2, DOCK7, CMTR1, PRMT3, DPEP2NB, EPHB2
